Organism: Homo sapiens
Source: miEAA, NPInter mature

microRNAs (1):
hsa-miR-136-3p

microRNA set: NONHSAG009083
